# optic nerve disease

Organism: Homo sapiens
Source: Alliance of Genome Resources disease annotations
Evidence codes: IAGP association of genotype and phenotype; IDA direct assay; IEA electronic annotation; IEP expression pattern; IMP mutant phenotype

A cranial nerve disease that is located in the optic nerve.

Associated genes (54):
- NEFM (neurofilament medium chain): marker via orthology, IEA based on Nefm (Rno)
- EP300 (EP300 lysine acetyltransferase): marker via orthology, IEA based on Ep300 (Rno) | implicated, IMP PMID:21705428
- GFRA2 (GDNF family receptor alpha 2): marker via orthology, IEA based on Gfra2 (Rno)
- ATF2 (activating transcription factor 2): marker via orthology, IEA based on Atf2 (Rno)
- KCNJ10 (potassium inwardly rectifying channel subfamily J member 10): marker via orthology, IEA based on Kcnj10 (Rno)
- YBX3 (Y-box binding protein 3): marker via orthology, IEA based on Ybx3 (Rno)
- HGF (hepatocyte growth factor): implicated, IDA PMID:21443522
- TNFRSF1A (TNF receptor superfamily member 1A): marker via orthology, IEA based on Tnfrsf1a (Rno)
- CFL1 (cofilin 1): implicated via orthology, IEA based on Cfl1 (Rno)
- ACO2 (aconitase 2): implicated via orthology, IEA based on ACO1 (Sce)
- AGER (advanced glycosylation end-product specific receptor): marker, IEP PMID:19277685
- TRADD (TNFRSF1A associated via death domain): marker via orthology, IEA based on Tradd (Rno)
- CTSB (cathepsin B): marker via orthology, IEA based on Ctsb (Rno)
- PIK3CD (phosphatidylinositol-4,5-bisphosphate 3-kinase catalytic subunit delta): implicated, IAGP
- NBAS (NBAS subunit of NRZ tethering complex): implicated, IAGP
- GDNF (glial cell derived neurotrophic factor): marker via orthology, IEA based on Gdnf (Rno)
- BDNF (brain derived neurotrophic factor): implicated, IDA PMID:15140649 | marker via orthology, IEA based on Bdnf (Rno)
- RHOA (ras homolog family member A): marker via orthology, IEA based on Rhoa (Rno)
- NGF (nerve growth factor): marker via orthology, IEA based on Ngf (Rno)
- GFRA1 (GDNF family receptor alpha 1): marker via orthology, IEA based on Gfra1 (Rno)
- PLAU (plasminogen activator, urokinase): marker via orthology, IEA based on Plau (Rno)
- TLR2 (toll like receptor 2): implicated via orthology, IEA based on Tlr2 (Rno)
- NTRK2 (neurotrophic receptor tyrosine kinase 2): implicated via orthology, IEA based on Ntrk2 (Rno)
- KNSTRN (kinetochore localized astrin (SPAG5) binding protein): implicated, IAGP
- AQP4 (aquaporin 4): marker via orthology, IEA based on Aqp4 (Rno)
- EDNRB (endothelin receptor type B): marker via orthology, IEA based on Ednrb (Rno)
- PAX6 (paired box 6): marker via orthology, IEA based on Pax6 (Rno)
- C3 (complement C3): marker via orthology, IEA based on C3 (Rno)
- ADCY10 (adenylate cyclase 10): marker via orthology, IEA based on Adcy10 (Rno)
- PECAM1 (platelet and endothelial cell adhesion molecule 1): marker via orthology, IEA based on Pecam1 (Rno)
- NTRK1 (neurotrophic receptor tyrosine kinase 1): implicated via orthology, IEA based on Ntrk1 (Rno)
- AQP9 (aquaporin 9): marker via orthology, IEA based on Aqp9 (Rno)
- CSF3 (colony stimulating factor 3): implicated, IDA PMID:20144610
- CLU (clusterin): marker via orthology, IEA based on Clu (Rno)
- CDK2 (cyclin dependent kinase 2): marker via orthology, IEA based on Cdk2 (Rno)
- JUN (Jun proto-oncogene, AP-1 transcription factor subunit): marker via orthology, IEA based on Jun (Rno)
- AMIGO3 (adhesion molecule with Ig like domain 3): marker via orthology, IEA based on Amigo3 (Rno)
- CSF1R (colony stimulating factor 1 receptor): marker via orthology, IEA based on Csf1r (Rno)
- PAWR (pro-apoptotic WT1 regulator): marker via orthology, IEA based on Pawr (Rno)
- EDN1 (endothelin 1): implicated, IDA PMID:18442442 | marker via orthology, IEA based on Edn1 (Rno)
- NAMPT (nicotinamide phosphoribosyltransferase): implicated via orthology, IEA based on Nampt (Rno)
- FTO (FTO alpha-ketoglutarate dependent dioxygenase): marker via orthology, IEA based on Fto (Rno)
- MYRF (myelin regulatory factor): marker via orthology, IEA based on Myrf (Rno)
- BCL2 (BCL2 apoptosis regulator): marker via orthology, IEA based on Bcl2 (Rno)
- PDGFB (platelet derived growth factor subunit B): marker via orthology, IEA based on Pdgfb (Rno)
- SNW1 (SNW domain containing 1): marker via orthology, IEA based on Snw1 (Rno)
- BAX (BCL2 associated X, apoptosis regulator): marker via orthology, IEA based on Bax (Rno)
- ADNP (activity dependent neuroprotector homeobox): implicated via orthology, IEA based on Adnp (Rno)
- FGF2 (fibroblast growth factor 2): implicated, IMP PMID:14664816
- IGF1R (insulin like growth factor 1 receptor): implicated via orthology, IEA based on Igf1r (Rno)
- PTPN5 (protein tyrosine phosphatase non-receptor type 5): marker via orthology, IEA based on Ptpn5 (Rno)
- EDNRA (endothelin receptor type A): marker via orthology, IEA based on Ednra (Rno)
- NGFR (nerve growth factor receptor): implicated via orthology, IEA based on Ngfr (Rno)
- NEO1 (neogenin 1): marker via orthology, IEA based on Neo1 (Rno)

Further genes annotated to more specific terms (125):
- MCAT (malonyl-CoA-acyl carrier protein transacylase)
- MT-ATP6 (mitochondrially encoded ATP synthase 6)
- MT-ND6 (mitochondrially encoded NADH dehydrogenase 6)
- TUBA4A (tubulin alpha 4a)
- NR2F1 (nuclear receptor subfamily 2 group F member 1)
- MT-ND4L (mitochondrially encoded NADH 4L dehydrogenase)
- RPGRIP1 (RPGR interacting protein 1)
- RAB18 (RAB18, member RAS oncogene family)
- EPO (erythropoietin)
- FDXR (ferredoxin reductase)
- PRICKLE3 (prickle planar cell polarity protein 3)
- SDCCAG8 (SHH signaling and ciliogenesis regulator SDCCAG8)
- RBMX (RNA binding motif protein X-linked)
- TLR4 (toll like receptor 4)
- MFRP (membrane frizzled-related protein)
- RPL24 (ribosomal protein L24)
- SNF8 (SNF8 subunit of ESCRT-II)
- CEP290 (centrosomal protein 290)
- CRP (C-reactive protein)
- NPHP1 (nephrocystin 1)
- NEFH (neurofilament heavy chain)
- APOA4 (apolipoprotein A4)
- MIR210 (microRNA 210)
- CISD2 (CDGSH iron sulfur domain 2)
- TBC1D20 (TBC1 domain family member 20)
- HSPD1 (heat shock protein family D (Hsp60) member 1)
- MT-ND3 (mitochondrially encoded NADH dehydrogenase 3)
- ZNHIT3 (zinc finger HIT-type containing 3)
- CCR5 (C-C motif chemokine receptor 5)
- NKX6-2 (NK6 homeobox 2)
- ANTXR1 (ANTXR cell adhesion molecule 1)
- EPHX1 (epoxide hydrolase 1)
- FDX2 (ferredoxin 2)
- POLG2 (DNA polymerase gamma 2, accessory subunit)
- GSTM1 (glutathione S-transferase mu 1)
- IQCB1 (IQ motif containing B1)
- VAMP1 (vesicle associated membrane protein 1)
- SSBP1 (single stranded DNA binding protein 1)
- TBCE (tubulin folding cofactor E)
- MT-ND5 (mitochondrially encoded NADH dehydrogenase 5)
- SLC1A1 (solute carrier family 1 member 1)
- TIMM8A (translocase of inner mitochondrial membrane 8A)
- RAB3GAP1 (RAB3 GTPase activating protein catalytic subunit 1)
- FLT1 (fms related receptor tyrosine kinase 1)
- NF1 (neurofibromin 1)
- MTHFR (methylenetetrahydrofolate reductase)
- HLA-DRB1 (major histocompatibility complex, class II, DR beta 1)
- CHIT1 (chitinase 1)
- IL32 (interleukin 32)
- SOD1 (superoxide dismutase 1)
- SLC44A1 (solute carrier family 44 member 1)
- MECR (mitochondrial trans-2-enoyl-CoA reductase)
- WFS1 (wolframin ER transmembrane glycoprotein)
- RAB3GAP2 (RAB3 GTPase activating non-catalytic protein subunit 2)
- BORCS8 (BLOC-1 related complex subunit 8)
- MIEF1 (mitochondrial elongation factor 1)
- COQ4 (coenzyme Q4)
- CHP1 (calcineurin like EF-hand protein 1)
- CHI3L1 (chitinase 3 like 1)
- APOE (apolipoprotein E)
- CAT (catalase)
- SOD2 (superoxide dismutase 2)
- GSTT1 (glutathione S-transferase theta 1)
- PRPS1 (phosphoribosyl pyrophosphate synthetase 1)
- IFT54 (intraflagellar transport 54)
- ITGB3 (integrin subunit beta 3)
- WDR19 (WD repeat domain 19)
- MARS2 (methionyl-tRNA synthetase 2, mitochondrial)
- DNM1L (dynamin 1L)
- GP1BA (glycoprotein Ib platelet subunit alpha)
- KIF1C (kinesin family member 1C)
- MTPAP (mitochondrial poly(A) polymerase)
- PRPSAP1 (phosphoribosyl pyrophosphate synthetase associated protein 1)
- TMEM126A (transmembrane protein 126A)
- EFEMP1 (EGF-like fibulin extracellular matrix protein 1)
- PARL (presenilin associated rhomboid like)
- ANKFY1 (ankyrin repeat and FYVE domain containing 1)
- BECN1 (beclin 1)
- HLA-DQB1 (major histocompatibility complex, class II, DQ beta 1)
- NEFL (neurofilament light chain)
- AFG3L2 (AFG3 like matrix AAA peptidase subunit 2)
- IL6 (interleukin 6)
- F5 (coagulation factor V)
- OPA1 (OPA1 mitochondrial dynamin like GTPase)
- YME1L1 (YME1 like 1 ATPase)
- KDR (kinase insert domain receptor)
- KLC2 (kinesin light chain 2)
- S100B (S100 calcium binding protein B)
- MYOC (myocilin)
- TP53 (tumor protein p53)
- TNF (tumor necrosis factor)
- SDHA (succinate dehydrogenase complex flavoprotein subunit A)
- APOH (apolipoprotein H)
- CASK (calcium/calmodulin dependent serine protein kinase)
- ADRB1 (adrenoceptor beta 1)
- MT-ND1 (mitochondrially encoded NADH dehydrogenase 1)
- CAV2 (caveolin 2)
- VEGFA (vascular endothelial growth factor A)
- RTN4IP1 (reticulon 4 interacting protein 1)
- OPTN (optineurin)
- RDH12 (retinol dehydrogenase 12)
- SEC31B (SEC31 homolog B, COPII component)
- PRPS1L1 (phosphoribosyl pyrophosphate synthetase 1 like 1)
- SERPINF1 (serpin family F member 1)
- TIMM8B (translocase of inner mitochondrial membrane 8 homolog B)
- TIMM13 (translocase of inner mitochondrial membrane 13)
- MOG (myelin oligodendrocyte glycoprotein)
- MT-ND2 (mitochondrially encoded NADH dehydrogenase 2)
- MMP9 (matrix metallopeptidase 9)
- SLC1A3 (solute carrier family 1 member 3)
- NPHP4 (nephrocystin 4)
- IGF1 (insulin like growth factor 1)
- NOS3 (nitric oxide synthase 3)
- OPA3 (outer mitochondrial membrane lipid metabolism regulator OPA3)
- HIF1A (hypoxia inducible factor 1 subunit alpha)
- CD59 (CD59 molecule (CD59 blood group))
- CHIA (chitinase acidic)
- PRPSAP2 (phosphoribosyl pyrophosphate synthetase associated protein 2)
- ACE (angiotensin I converting enzyme)
- TMEM218 (transmembrane protein 218)
- SEC31A (SEC31 homolog A, COPII component)
- CCL2 (C-C motif chemokine ligand 2)
- MT-ND4 (mitochondrially encoded NADH dehydrogenase 4)
- SACS (sacsin molecular chaperone)
- IL21 (interleukin 21)

Identifier: DOID:1891
Synonyms: cranial nerve II diseases; cranial nerve II disorder; disorder of the second nerve; Neural Optical Lesion; neural-optical lesions; Optic Disk Disorder
Parent terms: is a eye disease; is a cranial nerve disease
Child terms with annotated genes: bilateral optic nerve hypoplasia (1); anterior ischemic optic neuropathy (10); optic neuritis (32); low tension glaucoma (15); optic disk drusen (2); optic nerve neoplasm (1); optic atrophy (77)
